Organism: Drosophila melanogaster
Source: FlyBase phenotype annotations (phenotypic class, or the anatomical structure affected)

Genes whose perturbation gives this phenotype (4):
- numb (numb): numb<hs.PU> PMID:8313469
- mir-279 (mir-279 stem loop): mir-279<ex117> (P-stage) PMID:38110249
- CAP (CAP): CAP<49e> PMID:23293294
- Trpgamma (Transient receptor potential cation channel gamma): Trpγ<1> PMID:26028119

Phenotype: scolopale cell
Cell that surrounds the distal tip of the scolopidial neuron dendrite. It secretes a cylindrical structure around the dendrite, known as a scolopale rod, that is juxtaposed to the apical, extracellular tube (or cap) also secreted by the scolopale cell.
Identifier: FBbt:00005219
Synonyms: scolopidial sheath cell
Parent terms: is a sensory organ cell; part of scolopidium
